Organism: Xenopus tropicalis
Source: Gene Ontology annotations
Aspect: biological process
Evidence codes: IBA biological aspect of ancestor

Genes annotated directly: involved in, IBA (4):
nhsl1, dlg4, dlg2, dlg1

Further genes annotated to more specific terms (20):
grip1, cacng8, cacng3, grip2, erbin, neto1, rab23, lrrc1, rab8a, stx3, rab27b, lrrc7, neto2, cacng4, cacng5, scrib, rab27a, rab11a, cacng7, cacng2

GO term: receptor localization to synapse
Any process in which a receptor is transported to, and/or maintained at the synapse, the junction between a nerve fiber of one neuron and another neuron or muscle fiber or glial cell.
Identifier: GO:0097120
Synonyms: receptor localisation to synapse
Parent terms: is a localization
Child terms with annotated genes: neurotransmitter receptor transport to postsynaptic membrane (12); postsynaptic neurotransmitter receptor diffusion trapping (6); neurotransmitter receptor localization to postsynaptic specialization membrane (2)
